Organism: Rattus norvegicus
Source: Gene Ontology annotations
Aspect: biological process
Evidence codes: IDA direct assay

Genes annotated directly (1):
- Nqo1 (NAD(P)H quinone dehydrogenase 1): involved in, IDA PMID:29389585

GO term: positive regulation of NAD metabolic process
Any process that activates or increases the frequency, rate or extent of NAD metabolic process.
Identifier: GO:1902690
Synonyms: positive regulation of NAD (oxidized) metabolic process; positive regulation of NAD (oxidized) metabolism; positive regulation of NAD metabolism; positive regulation of nicotinamide adenine dinucleotide metabolic process; positive regulation of nicotinamide adenine dinucleotide metabolism; positive regulation of oxidized NAD metabolic process
Parent terms: is a positive regulation of purine nucleotide metabolic process; is a regulation of NAD metabolic process
Regulates: positively regulates NAD+ metabolic process
